Organism: Caenorhabditis elegans
Source: WormBase development annotations

Genes expressed at this stage: WBPaper00040986 (27):
- aptf-4 (Transcription factor aptf-4)
- B0310.2 (C2H2-type domain-containing protein;Putative zinc finger protein B0310.2)
- egl-27 (Egg-laying defective protein 27;GATA-type domain-containing protein)
- end-3 (GATA-type domain-containing protein)
- F38C2.7 (C3H1-type domain-containing protein)
- his-72 (Histone H3.3 type 2)
- hlh-1 (Myoblast determination protein 1 homolog)
- hlh-26 (Helix-loop-helix protein 26)
- hmg-11 (HMG)
- hnd-1 (Hand transcription factor 1)
- hsp-3 (Heat shock 70 kDa protein C)
- lsy-27 (Zinc finger protein lsy-27)
- med-2 (GATA-type domain-containing protein)
- nhr-2 (Nuclear hormone receptor family member nhr-2)
- nhr-25 (Nuclear hormone receptor family member nhr-25)
- pal-1 (Homeobox protein pal-1)
- pes-1 (Forkhead box protein pes-1)
- pha-4 (Defective pharyngeal development protein 4)
- ref-1 (Regulator of fusion ref-1)
- sdz-28 (BTB domain-containing protein)
- sdz-38 (C2H2-type domain-containing protein)
- sea-1 (T-box transcription factor 18)
- tbx-11 (Putative T-box protein 11)
- tbx-37 (T-box protein 37)
- tbx-38 (T-box protein 38)
- tbx-8 (T-box transcription factor tbx-8)
- tps-2 (Alpha,alpha-trehalose-phosphate synthase;Trehalose-6-phosphate phosphatase C-terminal domain-containing protein)

Life stage: 116 min post first-cleavage Ce
The time period encompassing the 116th minute post first cleavage at 20 Centigrade with respect to Sulston's lineage tree.
Identifier: WBls:0000227
Parent terms: is a occurrent; is a C. elegans life stage occurring during gastrulation; part of gastrulating embryo Ce
